Phenotype: lymph vessel development
Species: Danio rerio
Database: ZFIN single-gene phenotypes, by affected structure or process
Description: The process whose specific outcome is the progression of a lymph vessel over time, from its formation to the mature structure.
Identifier: GO:0001945
Parent terms: is a animal gross anatomical part developmental process; part of vasculature development
Child terms with annotated genes: lymph vessel morphogenesis (25); lymphatic endothelial cell differentiation (1); venous endothelial cell migration involved in lymph vessel development (5)
Aspect: biological process

Genes whose perturbation gives this phenotype (14):
- vegfc (vascular endothelial growth factor c): (disrupted) y1Tg + MO1-vegfc ZDB-PUB-091120-46; (disrupted) WT + MO3-vegfc + MO4-vegfc ZDB-PUB-100621-24; (process quality) s896Tg; y7Tg + MO1-vegfc ZDB-PUB-140127-22
- junbb (JunB proto-oncogene, AP-1 transcription factor subunit b): (delayed) y1Tg + MO3-junbb + MO4-tp53 ZDB-PUB-151016-18; (delayed) y1Tg + CRISPR1-junbb ZDB-PUB-151016-18; (arrested) y1Tg + CRISPR1-junbb ZDB-PUB-151016-18
- apln (apelin): (process quality) y7Tg + MO1-apln ZDB-PUB-140127-22; (process quality) s896Tg; y7Tg + MO1-apln ZDB-PUB-140127-22
- mmp2 (matrix metallopeptidase 2): (disrupted) hu4453Tg + MO3-mmp2 ZDB-PUB-120412-4; (disrupted) y1Tg + MO3-mmp2 ZDB-PUB-120412-4
- junba (JunB proto-oncogene, AP-1 transcription factor subunit a): (arrested) y1Tg + CRISPR1-junba ZDB-PUB-151016-18; (delayed) y1Tg + CRISPR1-junba ZDB-PUB-151016-18; (delayed) y1Tg + MO2-junba + MO4-tp53 ZDB-PUB-151016-18
- dcc (DCC netrin 1 receptor): (process quality) y1Tg/+ + MO1-dcc ZDB-PUB-110811-31
- svep1 (sushi, von Willebrand factor type A, EGF and pentraxin domain containing 1): (disrupted) svep1<hu4767/hu4767>; hu5333Tg; y1Tg ZDB-PUB-170210-6; (disrupted) svep1<hu6985/hu6985> ZDB-PUB-170210-6; (disrupted) svep1<hu6123/hu6123> ZDB-PUB-170210-6; 2 more
- flt4 (fms related receptor tyrosine kinase 4): (disrupted) flt4<um203/um203>; y1Tg ZDB-PUB-141224-21; (disrupted) y1Tg + MO3-flt4 ZDB-PUB-091120-46; (disrupted) flt4<hu4602/hu4602>; y1Tg ZDB-PUB-091120-46
- ccbe1 (collagen and calcium binding EGF domains 1): (disrupted) ccbe1<hu10965/hu10965>; hu5333Tg; hu7135Tg ZDB-PUB-141224-21
- hdac9b (histone deacetylase 9b): (process quality) y1Tg + MO4-hdac9b + MO4-tp53 ZDB-PUB-150422-15; (process quality) y1Tg + MO3-hdac9b + MO4-tp53 ZDB-PUB-150422-15
- ntn1a (netrin 1a): (process quality) y1Tg/+ + MO2-ntn1a ZDB-PUB-110811-31
- gprc5ba (G protein-coupled receptor, class C, group 5, member Ba): (disrupted) s896Tg; y1Tg + MO1-gprc5ba ZDB-PUB-220530-17
- tmem33 (transmembrane protein 33): (decreased occurrence) hu5333Tg; y1Tg + MO1-tmem33 + MO2-tmem33 ZDB-PUB-190215-8
- dre-mir-182 (microRNA 182): (delayed) y1Tg + MO3-dre-mir-182 + MO4-tp53 ZDB-PUB-151016-18; (arrested) y1Tg + MO3-dre-mir-182 + MO4-tp53 ZDB-PUB-151016-18

Further genes annotated to more specific terms (20):
- ptger3 (prostaglandin E receptor 3 (subtype EP3))
- psen1 (presenilin 1)
- mir126a (microRNA 126a)
- stab1 (stabilin 1)
- itga9 (integrin subunit alpha 9)
- sox18 (SRY-box transcription factor 18)
- hoxc9a (homeobox C9a)
- prox1a (prospero homeobox 1a)
- mcamb (melanoma cell adhesion molecule b)
- mafba (MAF bZIP transcription factor Ba)
- stab2 (stabilin 2)
- prox3 (prospero homeobox 3)
- notch2 (notch receptor 2)
- mir30a (microRNA 30a)
- rasgrp4 (RAS guanyl releasing protein 4)
- prkd1 (protein kinase D1)
- lpar1 (lysophosphatidic acid receptor 1)
- notch1b (notch receptor 1b)
- etsrp (ETS1-related protein)
- dll4 (delta like canonical Notch ligand 4)
